type 2 diabetes
Rattus norvegicus, PTMsigDB

Category: disease-associated sites curated by PhosphoSitePlus

Proteins with sites that go up (5):
- Irs1 (insulin receptor substrate 1): S1100 up; PMID 17709744
- Gria1 (glutamate ionotropic receptor AMPA type subunit 1): S849 up; PMID 23490331
- Rps6kb1 (ribosomal protein S6 kinase B1): T412 up; PMID 17709744
- Syn1 (synapsin I): S603 up; PMID 23490331
- P19332: S513 up

Proteins with sites that go down (10):
- Akt1 (AKT serine/threonine kinase 1): S473 down; PMID 34057658
- Camk2a (calcium/calmodulin-dependent protein kinase II alpha): T286 down; PMID 23490331
- Camk2b (calcium/calmodulin-dependent protein kinase II beta): T287 down; PMID 23490331
- Foxo1 (forkhead box O1): S250 down; PMID 34057658
- Gsk3b (glycogen synthase kinase 3 beta): S9 down; PMID 20398714
- Igf1r (insulin-like growth factor 1 receptor): Y1166 down; Y1167 down; PMID 34057658
- Prkaa1 (protein kinase AMP-activated catalytic subunit alpha 1): T183 down; PMID 17082196
- Prkaa2 (protein kinase AMP-activated catalytic subunit alpha 2): T172 down; PMID 33848515
- Tp53 (tumor protein p53): K380-ac down; K371-ac down
- Vasp (vasodilator-stimulated phosphoprotein): S236 down; T274 down; PMID 17082196
